Organism: Gallus gallus
Source: Gene Ontology annotations
Aspect: biological process
Evidence codes: IEA electronic annotation

Genes annotated directly (2):
- JAM2 (junctional adhesion molecule 2): involved in, IEA
- MADCAM1 (mucosal vascular addressin cell adhesion molecule 1): involved in, IEA

Further genes annotated to more specific terms (12):
P4HB, ADAM10, STK39, ITGB3, ADAM17, APP, WNK1, ABL1, ASCL2, DOCK8, PTK2B, FADD

GO term: positive regulation of lymphocyte migration
Any process that activates or increases the frequency, rate or extent of lymphocyte migration.
Identifier: GO:2000403
Parent terms: is a positive regulation of mononuclear cell migration; is a regulation of lymphocyte migration
Regulates: positively regulates lymphocyte migration
Child terms with annotated genes: positive regulation of lymphocyte chemotaxis (5); positive regulation of T cell migration (11)
